Organism: Homo sapiens
Source: Enrichr library Rare Diseases AutoRIF Gene Lists
Set type: genes associated with a disease
Resource: https://amp.pharm.mssm.edu/geneshot/

Genes (130):
KY, IL6, RAN, HP, MEFV, SCD, JAK3, SLC7A7, CASP1, MYO5A, FHL1, POLE, MYC, SCT, CD14, RAB27A, SRC, CYBB, MKI67, MYD88, CD19, CD27, PRF1, BCR, POLI,
LEP, GNLY, CD244, IL12A, STX11, ALB, CCL2, RIGI, CD40, LAT, FOXP3, IL2, C3, IDE, GZMB, IFNG, XIAP, HMOX1, SMPD1, FAS, ANG, C2, FCGR3B, CD5, EDA,
GZMA, CD7, CD38, FHL3, IL21R, TRAF2, LYST, EFS, FASLG, AP3B1, ITK, CXCL10, PML, IL2RA, CD1A, CAST, RAG2, CHIA, JAK1, IL10, DAO, CD68, TG, BAD, CD52,
MLPH, IL18, AGA, TNF, GAN, PAH, MUM1, NTM, ECD, IVL, NLRC4, ADA, GATA2, HMGB1, SH2D1A, STXBP2, CTLA4, SNAP23, CD163, ALK, MAGT1, CD34, FHL5, BRAF, ABO,
HLA-DQB1, CD2, GPI, CD28, VTI1B, PFN1, STAR, CD79A, REN, MPO, JAK2, CXCL8, MAL, NOD2, UNC13D, PTPRC, CXCL9, KIT, LEPR, STX3, UNC13B, NODAL, CRP, SRI, SSB,
TLR9, CD4, CX3CL1, TCN2, FHL2

Gene set: Hemophagocytic lymphohistiocytosis
